# MKX (mohawk homeobox)

Organism: Homo sapiens
Source: ChEA3 tissue library, pancreas
Content: genes co-expressed with the factor in samples of this tissue

Co-expressed genes (299):
KISS1, TNNC1, TMX2-CTNND1, CLPTM1L, RP11-85G20.2, KCNS1, AC009237.17, AC009238.7, ZNF114, PSG7, TLE4, HMGN2P6, LHX2, IFITM3, LAMP3, SNX5P1, DYSF, ZFP64, HNRNPA1P63, COX6A1P2, KRT18P19, ANKRD2, TGIF2-RAB5IF, PSG10P, HNRNPA1P34,
NOP56P1, MAPKAPK3, PPME1, GS1-184P14.2, RP1-186E20.1, TPD52L2, RPL36AP15, PSG1, XXBAC-BPG246D15.9, CTD-2301A4.1, CTD-3214H19.4, TIMCCP1, AC004231.7, RTP3, RPS16P9, PTPN1, KLF14, CYTH3, RP13-395E19.2, HSPA9P1, TUBB, RPL12P14, RP11-174O3.3, KRT8P22, CTBP2P4,
SHMT2, AD000091.3, RP5-1099D15.1, ADAMTSL4, CD163L1, CRTAP, PDK2, RP4-730K3.3, BST1, BYSL, PPP1R14BP3, NUP210, GPX1P2, NAT10, IFITM9P, PPIAP16, CTD-2561J22.3, C8orf58, TEAD4, RPL37P6, MT1B, LATS2, RP11-782K4.1, CH17-262O2.1, FDX1P1,
DEFB103A, FABP5P2, RP11-1166P10.1, RPL29P7, PFN1P1, IFITM2, ATP6V0A4, AMOTL2, BDNF, CTC-232H10.1, DEFB103B, CNN2P1, AP2M1, EIF3FP3, UCP2, KRT8P49, HNRNPA1P8, RP4-725G10.3, RBP7, TUBA1C, CTC-360G5.8, HNRNPA1P13, EXT1, PSMC3, RP3-437C15.1,
AC243587.1, HMGN2P5, RP11-1378G18.1, WNT5B, CTD-3148I10.9, CAP2, RPL39P5, FANCD2P2, FADS3, PEA15, KRT8P13, MAGEB17, RP11-364P2.2, HMGN2P11, FANCG, MCRS1, ALPP, RP11-529K1.3, LDHAP3, RP11-757H14.2, DCLK1, SCYL1, CPNE1, SDHAP3, APEH,
HMBS, TM4SF19, PCID2, CHAMP1, CTAGE9, WDR46, OSTF1P1, C19orf33, GRINA, KRT8P51, PHGDH, PROSER2, TUBB6, BAG6, PARP4P2, ARMC6, PTDSS1, KRT18P56, EIF4A1P5, CPNE2, RPSAP43, SHC1, CTB-162E12.1, GRK6P1, VPS52,
DHCR7, RBM17P1, HMGA1P1, KCTD14, PPP1CA, PI4K2A, RP11-529A4.4, RP11-110J1.2, ADISSP, RP11-350E12.5, RPS5P2, PBX2P1, VSTM1, HMGN2P3, TXNRD3, RPSAP14, GOT2P3, KRT33B, RP5-1057J7.1, PARVA, ACAT2, GOT2P2, STX5, TUBA1B, SCN5A,
CEACAMP9, ALPK2, CATSPERZ, RPS26P6, MYBL2, RP11-752P2.2, CHRNB1, GSS, POLA2, TM4SF19-DYNLT2B, TOMM34, OR10Y1P, RP11-889L3.4, OPRL1, MAF1, TRIP6, PSPC1P2, EIF6, CH17-385C13.2, POC1A, MED20, TMIE, CTBP2P6, RP11-697E2.7, CMTR1,
PUF60, MEMO1P3, CTAGE11P, XRCC6P2, ABC13-47656900H15.1, RAB1B, RPSA2, ZBTB12, AC004129.7, PPP2R5D, CAPNS1, KRT18P10, OAS3, DHRS13, CLIC4P3, FADD, NUP93, RP11-343C2.9, FJX1, CCDC102A, UBAC2, SSRP1, TRAM2, HTATSF1P2, BTN2A3P,
CHST14, CNN2P4, EEF1G, CH507-9B2.4, RP11-195F19.29, NLRP2B, KCNJ5-AS1, ACTRT3, KRT8P7, TRIM14, BATF3, PSG4, MRPL49, RPL7AP11, SHISA5, ZNF416, FANCE, RP11-240B13.2, PACSIN3, SH3BP5L, CHST13, TECRP2, AC006539.6, RP11-989E6.13, CCDC86,
RASGEF1C, SKP2, RNF5, ADCK2, MTA2, RP11-810O3.2, MIMS3P, AIF1L, SERTAD4, SNX17, DAXX, TP53, MYH2, ZBTB9, UBQLN4P1, SNX19P2, RP11-54F2.1, HRCT1, RNF2P1, IMPDH2, KRT18P40, NELFE, ANKRD33B, KRT18P28, TFDP1,
CCDC71, SPINDOC, DCPS, CSNK2B, HDGF, CTB-102L5.4, PRELID1, GLRXP3, C3orf22, XPO5, RPS12P23, SLFN12, STIP1, RP5-1009N12.1, IGFL1, KRT18P18, TOB2P1, ERAL1, RPL29P3, TRIM21, PRCC, ABCF2P1, AC023908.1, GGTLC3
